GO term: negative regulation of barbed-end actin filament capping
Species: Xenopus tropicalis
Database: Gene Ontology annotations
Description: Any process that stops, prevents or reduces the frequency, rate or extent of barbed-end actin filament capping.
Identifier: GO:2000813
Synonyms: negative regulation of barbed-end actin capping activity; negative regulation of barbed-end F-actin capping activity; negative regulation of plus-end actin filament capping activity; negative regulation of plus-end F-actin capping activity
Parent terms: is a positive regulation of actin filament depolymerization; is a positive regulation of actin filament polymerization; is a negative regulation of cellular component organization; is a regulation of barbed-end actin filament capping
Regulates: negatively regulates barbed-end actin filament capping
Aspect: biological process
Evidence codes: IBA biological aspect of ancestor

Genes annotated directly (1):
- cracd (capping protein inhibiting regulator of actin dynamics): involved in, IBA
